Organism: Mus musculus
Source: Alliance of Genome Resources disease annotations
Evidence codes: IEA electronic annotation

Associated genes (1):
- Trpv4 (transient receptor potential cation channel, subfamily V, member 4): implicated via orthology, IEA based on TRPV4 (Hsa)

Further genes annotated to more specific terms (1):
Ltbp3

Disease: brachyolmia
An osteochondrodysplasia characterized by generalized platyspondyly without significant long bone abnormalities and short stature.
Identifier: DOID:0050690
Synonyms: brachyrachia
Parent terms: is a osteochondrodysplasia
Child terms with annotated genes: brachyolmia-amelogenesis imperfecta syndrome (1)
